Organism: Rattus norvegicus
Source: Gene Ontology annotations
Aspect: biological process
Evidence codes: IDA direct assay; IEP expression pattern

Genes annotated directly (5):
- Aacs (acetoacetyl-CoA synthetase): involved in, IDA PMID:2565110
- Acsl1 (acyl-CoA synthetase long-chain family member 1): involved in, IEP PMID:16428347
- Bad (BCL2-associated agonist of cell death): involved in, IEP PMID:15627513
- Cps1 (carbamoyl-phosphate synthase 1): involved in, IEP PMID:8985169
- Sell (selectin L): involved in, IEP PMID:20730605

Further genes annotated to more specific terms (2):
- Ass1 (argininosuccinate synthase 1)
- Dgat2 (diacylglycerol O-acyltransferase 2)

GO term: response to oleic acid
Any process that results in a change in state or activity of a cell or an organism (in terms of movement, secretion, enzyme production, gene expression, etc.) as a result of an oleic acid stimulus.
Identifier: GO:0034201
Synonyms: response to oleate
Parent terms: is a response to fatty acid
Child terms with annotated genes: cellular response to oleic acid (3)
